# Proteins Involved in Chronic Bronchitis

Organism: Homo sapiens
Source: Enrichr library Elsevier Pathway Collection
Set type: genes taking part in a curated pathway
Resource: http://www.transgene.ru/disease-pathways/

Genes (25):
ADRB2, CCL3, CTLA4, CXCL2, CXCL8, CYP1B1, CYP2F1, EGF, ELANE, GSTM1, ICAM1, IL13, IL4, KNG1, LTF, LYZ, MUC5AC, MUC5B, PDE4A, SLPI, TAC1, TGFB1, TNF, TRPA1, VEGFA
